Organism: Homo sapiens
Source: Enrichr library DisGeNET
Set type: genes associated with a disease
Resource: https://www.disgenet.org

Genes (68):
ALG9, ALX1, ALX4, ANKRD11, ATP6V1B2, BCR, CDKL5, CKAP2L, CLP1, CPAP, CRKL, CWC27, DGCR2, DGCR6, DGCR8, EDA, EDN3, EDNRB, ESCO2, ESS2, EXT2, FGF3, FLNB, FOXG1, FRAS1,
FREM2, GABBR2, GJA1, GRIP1, HDAC4, HNRNPH2, HNRNPK, KCNJ6, LMBR1, MAPK1, MECP2, MGP, MITF, MYH3, MYO18B, NAA10, NALCN, NOG, NSUN2, NTNG1, OFD1, ORC4, PAX3, PCNT, PHF21A,
PIK3R1, PLEC, RECQL4, RIPK4, RNU4ATAC, SCARF2, SIN3A, SOX10, SOX11, SRCAP, STXBP1, TAF6, TBX1, TP63, TRPS1, TWIST2, TXNL4A, UBR1

Set: Underdeveloped nasal alae
